sneeze reflex
Bos taurus, Gene Ontology annotations

A reflex process that expels air forcibly from the mouth and nose in an explosive, spasmodic involuntary action resulting chiefly from irritation of the nasal mucous membrane.

Identifier: GO:0160023
Synonyms: sternutation
Parent terms: is a reflex
Aspect: biological process
Evidence codes: IBA biological aspect of ancestor; IEA electronic annotation; ISS sequence or structural similarity

Genes annotated directly (2):
- NMBR (neuromedin B receptor): involved in, IEA
- NMB (neuromedin B): involved in, IEA; ISS; IBA
